Organism: Homo sapiens
Source: GenCC gene-disease validity submissions

Genes (1):
- ATP13A2 (ATPase cation transporting 13A2): definitive (autosomal recessive, ClinGen) PMID:16964263 PMID:21696388; strong (autosomal recessive, Genomics England PanelApp); definitive (autosomal recessive, Illumina) PMID:1696423 PMID:16964263; strong (autosomal recessive, Labcorp Genetics (formerly Invitae)) PMID:16964263 PMID:18413573; 2 more

Disease: Kufor-Rakeb syndrome
Identifier: MONDO:0011706
